rough endoplasmic reticulum membrane (GO:0030867)
Homo sapiens, miEAA, GO Annotations indirect mature

microRNAs (36):
hsa-miR-4525, hsa-miR-182-5p, hsa-miR-210-3p, hsa-miR-6127, hsa-miR-331-3p, hsa-miR-5187-5p, hsa-miR-4716-3p, hsa-miR-3126-5p, hsa-miR-5010-5p, hsa-miR-4278, hsa-miR-27b-3p, hsa-miR-324-5p, hsa-miR-1301-3p, hsa-miR-3679-3p, hsa-miR-6832-3p, hsa-let-7b-5p, hsa-miR-222-3p, hsa-miR-4446-5p, hsa-miR-6129, hsa-miR-6834-5p, hsa-miR-6130, hsa-miR-6875-5p, hsa-miR-627-3p, hsa-miR-6732-5p, hsa-miR-1272,
hsa-miR-6794-5p, hsa-miR-6822-5p, hsa-miR-17-3p, hsa-miR-6750-5p, hsa-miR-122b-3p, hsa-miR-4510, hsa-miR-744-5p, hsa-miR-21-3p, hsa-miR-615-3p, hsa-miR-6805-5p, hsa-miR-6133
